Phenotype: fermentative growth: increased (xylose)
Species: Saccharomyces cerevisiae S288C
Database: Saccharomyces Genome Database phenotype annotations
Parent terms: is a fermentative growth: increased

Genes whose perturbation gives this phenotype (3):
- SOR2 (L-iditol 2-dehydrogenase SOR2): null, classical genetics, Note that this was done in an XDH1 positive strain; most lab strains are xdh1 negative PMID:20485559
- XYL2 (D-xylulose reductase XYL2): null, classical genetics, Note that this was done in an XDH1 positive strain; most lab strains are xdh1 negative PMID:20485559
- SOR1 (L-iditol 2-dehydrogenase SOR1): null, classical genetics, Note that this was done in an XDH1 positive strain; most lab strains are xdh1 negative PMID:20485559
